Organism: Saccharomyces cerevisiae S288C
Source: Gene Ontology annotations
Aspect: molecular function
Evidence codes: IMP mutant phenotype

Genes annotated directly (3):
- AQR1 (Aqr1p): enables, IMP (part of amino acid export across plasma membrane; occurs in plasma membrane) PMID:34887841
- QDR2 (cation transporter): enables, IMP (part of amino acid export across plasma membrane; occurs in plasma membrane) PMID:34887841
- QDR3 (Qdr3p): enables, IMP (part of amino acid export across plasma membrane; occurs in plasma membrane) PMID:34887841

GO term: threonine efflux transmembrane transporter activity
Enables the transfer of threonine from the inside of the cell to the outside of the cell across a membrane.
Identifier: GO:0015565
Synonyms: threonine efflux permease activity; threonine export transporter activity
Parent terms: is a L-threonine transmembrane transporter activity; is a L-amino acid efflux transmembrane transporter activity
